Organism: Homo sapiens
Source: MSigDB 2026.2.Hs, Human Phenotype Ontology

Members (6):
- GNB2 (G protein subunit beta 2)
- KMT2D (lysine methyltransferase 2D)
- LBR (lamin B receptor)
- PIGY (phosphatidylinositol glycan anchor biosynthesis class Y)
- UGGT1 (UDP-glucose glycoprotein glucosyltransferase 1)
- ZNF699 (zinc finger protein 699)

Gene list: HP_ECHOGENIC_FETAL_BOWEL
Echogenic fetal bowel. Echogenic bowel is defined as fetal bowel with homogenous areas of echogenicity that are equal to or greater than that of surrounding bone. [https://orcid.org/0000-0002-0736-9199, PMID:16100637, PMID:20175047]
Exact source: HP:0010943
